Organism: Mus musculus
Source: RegNetwork

Targets (462):
mmu-miR-667-5p, 3110099E03Rik, Rhbdf1, mmu-miR-29b-3p, mmu-miR-34b-3p, Trpc1, Mir28b, Or4d5, Pdilt, mmu-miR-365-1-5p, Man2b1, Zmynd11, Fmnl3, mmu-miR-5624-5p, mmu-miR-3103-3p, mmu-miR-1198-3p, mmu-miR-34c-3p, Mfsd2a, mmu-miR-107-5p, Mir3470a, 4930414N06Rik, Nova1, mmu-miR-669a-3p, mmu-miR-351-5p, Gm10578,
mmu-miR-1982.2-3p, Mir709, mmu-miR-465c-5p, mmu-miR-3074-1-3p, Btf3l4, mmu-miR-495-5p, mmu-miR-124-5p, Cemip2, Tpp1, Hepacam2, Sephs1, N4bp1, mmu-miR-100-3p, Mir5104, Opn5, Mllt11, mmu-miR-3096a-5p, 3110056K07Rik, Ctnna2, Mir804, mmu-miR-1982-5p, mmu-miR-3471, mmu-miR-29b-2-5p, mmu-miR-3106-3p, mmu-miR-344e-5p,
mmu-miR-5615-5p, Lgals3bp, Cadps, Pou4f1, Dlx6, mmu-miR-381-5p, Ephb1, Zfp706, mmu-miR-122-3p, Hoxc12, mmu-miR-92b-3p, mmu-miR-362-3p, mmu-miR-190b-3p, mmu-miR-411-5p, Gcnt3, Sall2, mmu-miR-376c-3p, Cnot7, Mir5098, Sema6a, Zswim6, Tmprss11e, Lrrtm3, Rbbp8, Sorcs3,
mmu-miR-6243, Tcf4, Mir1928, mmu-miR-3106-5p, mmu-miR-3069-3p, Mir9-3, Hsd11b1, mmu-miR-5132-3p, Mir718, Glce, mmu-miR-182-5p, Smc5, 4931440P22Rik, Thsd7a, mmu-miR-16-2-3p, mmu-miR-380-3p, Wrap53, mmu-let-7c-1-3p, Hsf5, mmu-miR-7b-5p, Wasl, Osbpl3, Six3os1, Gm6981, mmu-miR-450a-1-3p,
mmu-miR-466c-3p, mmu-miR-375-3p, Trerf1, Spag1, mmu-miR-741-5p, mmu-miR-450a-2-3p, Dennd4a, Mogat1, Blzf1, mmu-miR-667-3p, mmu-miR-345-5p, mmu-miR-199b-5p, Celf2, Mir1958, 4930452A19Rik, Kera, Npas3, Prps2, Mir1949, mmu-miR-7b-3p, Tnks2, Asb3, Snora28, Cavin2, Mir6379,
mmu-miR-3061-3p, Gas2l1, 9330188P03Rik, Mir710, Mir3960, mmu-miR-450a-5p, Eml1, Sema3c, Ptk2, Slc4a7, Cdk13, Sema5a, Mir130c, Fam149b, mmu-miR-130a-5p, Macroh2a2, Stmnd1, mmu-miR-3084-3p, Npat, mmu-miR-130a-3p, Isl1, Sfrp2, Pten, mmu-miR-379-5p, Creb3l1,
Lgr6, Hoxa2, mmu-miR-1982.1-3p, mmu-miR-190b-5p, mmu-miR-592-5p, Mir6367, Sox6, Zfp646, 1700121N20Rik, Map2k4, Ets1, Rax, Lingo1, Hmgb3, mmu-miR-466b-3p, Fst, Dlx6os2, Or4c52, mmu-miR-1196-3p, mmu-miR-3061-5p, Mir1954, mmu-miR-15b-3p, Trim2, Mir28c, mmu-miR-183-5p,
mmu-miR-9-5p, Mir467g, Ing1, Pi4k2a, 4930593C16Rik, Cfap69, mmu-miR-148a-5p, Sp9, Gbx2, AI314278, Mir29b-2, Nr4a1, Rpph1, Pgcka1, mmu-miR-3096a-3p, Elavl4, mmu-miR-193b-3p, G2e3, Dcaf5, Slc16a13, mmu-miR-344d-2-5p, mmu-miR-1843a-5p, mmu-miR-411-3p, mmu-miR-323-3p, mmu-miR-5132-5p,
Ccdc191, mmu-miR-542-3p, mmu-miR-450b-5p, Polr2k, Aup1, Rpl7, mmu-miR-5624-3p, Ephb6, mmu-miR-3544-3p, mmu-miR-322-3p, Fam149a, Mir6377, Mtx2, Dlx1as, mmu-miR-544-3p, mmu-let-7f-1-3p, Sema3a, Atrnl1, mmu-miR-1196-5p, B930018H19Rik, Myl3, mmu-miR-376c-5p, mmu-miR-322-5p, mmu-let-7c-5p, Thtpa,
Zbtb37, Zic2, Neurog3, mmu-miR-99a-3p, mmu-miR-16-5p, Fzd10os, mmu-miR-539-3p, Mir6342, mmu-miR-3572-5p, mmu-miR-471-5p, Mecom, mmu-miR-9-3p, Susd5, Plcg2, Mir6357, Zfyve1, Olfm3, Helt, 9030612E09Rik, mmu-miR-34b-5p, Slc26a7, Mir6419, mmu-miR-741-3p, Myh10, Nrbf2,
mmu-miR-3572-3p, mmu-miR-344e-3p, Rassf9, Zic3, Syn1, Mir6365, Itpkb, Hyal2, mmu-miR-323-5p, mmu-miR-381-3p, Mir6411, mmu-miR-122-5p, Mir6539, Meis2, mmu-miR-96-3p, Fos, Mir682, mmu-miR-758-3p, mmu-miR-380-5p, Map3k9, mmu-miR-465b-3p, Mir5135, Mir3473e, Bcas3os2, Mir6378,
Ppm1d, Zfp185, mmu-let-7a-5p, mmu-miR-3095-5p, Trit1, mmu-miR-503-5p, mmu-miR-3103-5p, Dmrta2, Dip2b, mmu-miR-5623-5p, mmu-miR-146a-5p, mmu-miR-465b-5p, Nfia, C530044C16Rik, Mir706, Cald1, Dleu2, mmu-miR-683, mmu-miR-99a-5p, Lhx4, Krt83, Glrx5, E2f1, Ckap2l, Cxxc4,
Nubp2, Csnk1a1, Pcdhb6, Hoxa1, mmu-miR-183-3p, mmu-miR-5615-3p, mmu-miR-501-5p, mmu-miR-467a-3p, mmu-miR-539-5p, mmu-miR-92b-5p, Heatr5b, mmu-miR-3069-5p, R3hcc1l, Sox2, mmu-miR-375-5p, mmu-miR-34c-5p, AI661453, Maf, mmu-miR-329-5p, mmu-miR-100-5p, Sost, Rc3h2, 4930517E11Rik, Nsl1, mmu-miR-1843a-3p,
Mir5710, Foxd3, 1110020A21Rik, mmu-miR-124-3p, mmu-miR-466b-5p, mmu-miR-3544-5p, mmu-miR-465c-3p, Camk2b, Txndc12, mmu-miR-5623-3p, Igfbp5, Sox5, Itfg1, mmu-let-7d-5p, Pde8a, Tsc22d3, Pcdhga8, Sms, Pkdcc, mmu-miR-376b-5p, Nipbl, Klkb1, mmu-miR-874-3p, mmu-miR-592-3p, mmu-miR-3084-5p,
Abhd4, C030034L19Rik, Lmo4, mmu-miR-874-5p, mmu-miR-467a-5p, mmu-miR-684, mmu-miR-299a-5p, Gm19557, Mir124a-3, Dlx6os1, Spag9, mmu-miR-654-5p, mmu-miR-487b-3p, Pigv, mmu-miR-365-3p, mmu-miR-351-3p, Mir2861, Pcyt1b, Foxg1, mmu-miR-155-3p, Lck, mmu-miR-3077-3p, mmu-miR-155-5p, mmu-miR-345-3p, mmu-miR-654-3p,
mmu-let-7a-1-3p, Mir762, mmu-miR-148a-3p, Mllt10, Fbxl7, AI463170, Tspan5, mmu-miR-468-3p, mmu-miR-146a-3p, mmu-miR-487b-5p, Gata3, Mir3971, 3100003L05Rik, BC056474, C030037D09Rik, mmu-miR-362-5p, Mir681, Brsk2, Esrrg, mmu-miR-692, Slc14a2, mmu-miR-758-5p, mmu-miR-3095-3p, 1700094J05Rik, Mir6239,
Fign, mmu-let-7f-5p, Mapre2, mmu-let-7d-3p, Mfsd11, mmu-miR-344d-1-5p, Eml4, mmu-miR-544-5p, mmu-miR-182-3p, mmu-miR-466c-5p, Stag2, mmu-miR-344d-3p, Foxd4, Rapgef2, mmu-miR-3074-5p, Vangl1, mmu-miR-471-3p, Usp18, Castor1, mmu-miR-3077-5p, mmu-miR-96-5p, mmu-miR-1197-5p, mmu-miR-503-3p, mmu-miR-450b-3p, mmu-miR-468-5p,
Ccnj, Adgrf4, mmu-miR-669a-5p, mmu-miR-542-5p, Sapcd1, Sox1, Ttc39c, Magi1, Gata5, Pjvk, Mir6374, Sox2ot, Elavl1, mmu-miR-501-3p, Rhov, Bcl11a, 4930578M01Rik, mmu-miR-1198-5p, mmu-miR-329-3p, Prdm12, mmu-miR-379-3p, Aspscr1, mmu-miR-495-3p, Mir6355, Dusp6,
Gm9899, mmu-miR-15b-5p, mmu-miR-299a-3p, Wnt2, Tex52, En2, Mir195b, mmu-miR-1197-3p, Mir1970, mmu-miR-199b-3p, Mea1, Ptgr3

Regulator: Sox5 (SRY (sex determining region Y)-box 5)
